Endothelial cells, Cortices
Mus musculus, singleCellBase

Papers: Dissecting Cell-Type Composition and Activity-Dependent Transcriptional State in Mammalian Brains by Massively Parallel Single-Nucleus RNA-Seq
Tissue: Cortices

Markers, PMID 29220646 (1):
- Flt1 (FMS-like tyrosine kinase 1)
